# G-361

Organism: Homo sapiens
Source: Harmonizome dataset Sanger Dependency Map Cancer Cell Line Proteomics
Set type: cell line
Association: gene-cell line associations by differential expression of genes across cell lines
Measurement: protein expression by mass spectrometry

cell line derived from Melanoma Tumour (Cell Model Passports, SIDM00857)

Higher abundance (99):
- ACSL3 (acyl-CoA synthetase long chain family member 3)
- ALDOB (aldolase, fructose-bisphosphate B)
- APC2 (APC regulator of Wnt signaling pathway 2)
- ARF4 (ARF GTPase 4)
- ARMCX3 (armadillo repeat containing X-linked 3)
- ASAH1 (N-acylsphingosine amidohydrolase 1)
- ATOX1 (antioxidant 1 copper chaperone)
- ATP6V1C1 (ATPase H+ transporting V1 subunit C1)
- CALU (calumenin)
- CCDC51 (coiled-coil domain containing 51)
- CD63 (CD63 molecule)
- CDK2 (cyclin dependent kinase 2)
- CNP (2',3'-cyclic nucleotide 3' phosphodiesterase)
- CSTB (cystatin B)
- CTSG (cathepsin G)
- CTSL (cathepsin L)
- DAP3 (death associated protein 3)
- DCTN6 (dynactin subunit 6)
- DHX30 (DExH-box helicase 30)
- DNAJB14 (DnaJ heat shock protein family (Hsp40) member B14)
- DPP7 (dipeptidyl peptidase 7)
- DZIP3 (DAZ interacting zinc finger protein 3)
- EEA1 (early endosome antigen 1)
- FASTKD2 (FASTK mitochondrial RNA regulator 2)
- G3BP2 (G3BP stress granule assembly factor 2)
- GBA1 (glucosylceramidase beta 1)
- GCLC (glutamate-cysteine ligase catalytic subunit)
- GOLGA4 (golgin A4)
- GPR107 (G protein-coupled receptor 107)
- GRSF1 (G-rich RNA sequence binding factor 1)
- GSN (gelsolin)
- GYS1 (glycogen synthase 1)
- GYS2 (glycogen synthase 2)
- HACL1 (2-hydroxyacyl-CoA lyase 1)
- HNRNPA1 (heterogeneous nuclear ribonucleoprotein A1)
- LAMP2 (lysosome associated membrane protein 2)
- LDHAL6B (lactate dehydrogenase A like 6B)
- MAEA (macrophage erythroblast attacher, E3 ubiquitin ligase)
- MAFF (MAF bZIP transcription factor F)
- MICAL1 (microtubule associated monooxygenase, calponin and LIM domain containing 1)
- MITF (melanocyte inducing transcription factor)
- MYO9B (myosin IXB)
- NCBP1 (nuclear cap binding protein subunit 1)
- NEDD4L (NEDD4 like E3 ubiquitin protein ligase)
- NFATC2IP (nuclear factor of activated T cells 2 interacting protein)
- NUFIP2 (nuclear FMR1 interacting protein 2)
- POLR2L (RNA polymerase II, I and III subunit L)
- POLR3K (RNA polymerase III subunit K)
- POLRMT (RNA polymerase mitochondrial)
- POP1 (POP1 ribonuclease P/MRP subunit)
- PSMD12 (proteasome 26S subunit, non-ATPase 12)
- PYGB (glycogen phosphorylase B)
- RAB13 (RAB13, member RAS oncogene family)
- RAB27A (RAB27A, member RAS oncogene family)
- RAB32 (RAB32, member RAS oncogene family)
- RAB7A (RAB7A, member RAS oncogene family)
- RABAC1 (Rab acceptor 1)
- RAF1 (Raf-1 proto-oncogene, serine/threonine kinase)
- RETSAT (retinol saturase)
- RNMT (RNA guanine-7 methyltransferase)
- RPL15 (ribosomal protein L15)
- RPL18 (ribosomal protein L18)
- RPL18A (ribosomal protein L18a)
- RPL27 (ribosomal protein L27)
- RPL3 (ribosomal protein L3)
- RPL30 (ribosomal protein L30)
- RPL37A (ribosomal protein L37a)
- RPL6 (ribosomal protein L6)
- RPL7 (ribosomal protein L7)
- RPL7A (ribosomal protein L7a)
- RPS9 (ribosomal protein S9)
- RXRB (retinoid X receptor beta)
- SDCBP (syndecan binding protein)
- SEC13 (SEC13 homolog, nuclear pore and COPII component)
- SFT2D2 (SFT2 domain containing 2)
- SLC27A3 (solute carrier family 27 member 3)
- SLC44A1 (solute carrier family 44 member 1)
- SLC67A1 (solute carrier family 67 member 1)
- SMG8 (SMG8 nonsense mediated mRNA decay factor)
- SNCA (synuclein alpha)
- SND1 (staphylococcal nuclease and tudor domain containing 1)
- STXBP1 (syntaxin binding protein 1)
- SUN5 (Sad1 and UNC84 domain containing 5)
- TAOK3 (TAO kinase 3)
- TIMM50 (translocase of inner mitochondrial membrane 50)
- TIMMDC1 (translocase of inner mitochondrial membrane domain containing 1)
- TNPO3 (transportin 3)
- TOLLIP (toll interacting protein)
- TOM1 (target of myb1 membrane trafficking protein)
- TPP1 (tripeptidyl peptidase 1)
- TRMT10C (tRNA methyltransferase 10C, mitochondrial RNase P subunit)
- TTYH3 (tweety family member 3)
- TUBB2A (tubulin beta 2A class IIa)
- UPP1 (uridine phosphorylase 1)
- USO1 (USO1 vesicle transport factor)
- VAT1 (vesicle amine transport 1)
- VMA12 (vacuolar ATPase assembly factor VMA12)
- YKT6 (YKT6 vesicular SNARE protein)
- ZFYVE16 (zinc finger FYVE-type containing 16)

Lower abundance (100):
- ACTR1B (actin related protein 1B)
- ADAMTS12 (ADAM metallopeptidase with thrombospondin type 1 motif 12)
- AGO2 (argonaute RISC catalytic component 2)
- ALAS1 (5'-aminolevulinate synthase 1)
- ANO6 (anoctamin 6)
- APLP2 (amyloid beta precursor like protein 2)
- BUB1B (BUB1 mitotic checkpoint serine/threonine kinase B)
- CATSPER3 (cation channel sperm associated 3)
- CBX5 (chromobox 5)
- CCDC106 (coiled-coil domain containing 106)
- CCDC9 (coiled-coil domain containing 9)
- CDCA8 (cell division cycle associated 8)
- CDKAL1 (CDKAL1 threonylcarbamoyladenosine tRNA methylthiotransferase)
- CDKN2AIP (CDKN2A interacting protein)
- CDYL (chromodomain Y like)
- CENPV (centromere protein V)
- CFAP36 (cilia and flagella associated protein 36)
- CIMIP2A (ciliary microtubule inner protein 2A)
- COG3 (component of oligomeric golgi complex 3)
- COQ3 (coenzyme Q3, methyltransferase)
- CRBN (cereblon)
- DEPTOR (DEP domain containing MTOR interacting protein)
- DHX57 (DExH-box helicase 57)
- DNAAF10 (dynein axonemal assembly factor 10)
- DNAJC1 (DnaJ heat shock protein family (Hsp40) member C1)
- DYNC2H1 (dynein cytoplasmic 2 heavy chain 1)
- DYNLT1 (dynein light chain Tctex-type 1)
- EDIL3 (EGF like and discoidin domains 3)
- ELMO1 (engulfment and cell motility 1)
- ENTPD1 (ectonucleoside triphosphate diphosphohydrolase 1)
- EPS8L2 (EPS8 signaling adaptor L2)
- ESRP1 (epithelial splicing regulatory protein 1)
- EZR (ezrin)
- FAM186A (family with sequence similarity 186 member A)
- FAT1 (FAT atypical cadherin 1)
- FBXL18 (F-box and leucine rich repeat protein 18)
- FLI1 (Fli-1 proto-oncogene, ETS transcription factor)
- FRMD8 (FERM domain containing 8)
- FSCN1 (fascin actin-bundling protein 1)
- GTSE1 (G2 and S-phase expressed 1)
- HEMK2 (HemK methyltransferase 2, ETF1 glutamine and histone H4 lysine)
- IBA57 (iron-sulfur cluster assembly factor IBA57)
- IGHD (immunoglobulin heavy constant delta)
- INPP1 (inositol polyphosphate-1-phosphatase)
- INVS (inversin)
- JAK1 (Janus kinase 1)
- KANSL3 (KAT8 regulatory NSL complex subunit 3)
- KMT2A (lysine methyltransferase 2A)
- L1RE1
- LMNB1 (lamin B1)
- LOC105375484 (uncharacterized LOC105375484)
- LOXL2 (lysyl oxidase like 2)
- LSR (lipolysis stimulated lipoprotein receptor)
- LYSMD1 (LysM domain containing 1)
- MARK2 (microtubule affinity regulating kinase 2)
- MCU (mitochondrial calcium uniporter)
- MET (MET proto-oncogene, receptor tyrosine kinase)
- METAP2 (methionyl aminopeptidase 2)
- MGST1 (microsomal glutathione S-transferase 1)
- MYADM (myeloid associated differentiation marker)
- NEK7 (NIMA related kinase 7)
- NFAT5 (nuclear factor of activated T cells 5)
- NFKBIE (NFKB inhibitor epsilon)
- NLRP1 (NLR family pyrin domain containing 1)
- NOTCH3 (notch receptor 3)
- NUBP1 (NUBP iron-sulfur cluster assembly factor 1, cytosolic)
- NUDT12 (nudix hydrolase 12)
- OCIAD2 (OCIA domain containing 2)
- OVCA2 (OVCA2 serine hydrolase domain containing)
- PCYOX1L (prenylcysteine oxidase 1 like)
- PHC1 (polyhomeotic homolog 1)
- PIGO (phosphatidylinositol glycan anchor biosynthesis class O)
- PIP5K1C (phosphatidylinositol-4-phosphate 5-kinase type 1 gamma)
- PNP (purine nucleoside phosphorylase)
- PROX1 (prospero homeobox 1)
- PTPRA (protein tyrosine phosphatase receptor type A)
- RABGAP1L (RAB GTPase activating protein 1 like)
- RAD51C (RAD51 paralog C)
- RNF7 (ring finger protein 7)
- RPP25L (ribonuclease P/MRP subunit p25 like)
- SBNO1 (strawberry notch homolog 1)
- SCAMP1 (secretory carrier membrane protein 1)
- SCUBE1 (signal peptide, CUB domain and EGF like domain containing 1)
- SLBP (stem-loop histone mRNA binding protein)
- SLC25A40 (solute carrier family 25 member 40)
- SLC26A3 (solute carrier family 26 member 3)
- SMARCAL1 (SNF2 related chromatin remodeling annealing helicase 1)
- SMG1 (SMG1 nonsense mediated mRNA decay associated PI3K related kinase)
- SPTLC2 (serine palmitoyltransferase long chain base subunit 2)
- STK38 (serine/threonine kinase 38)
- TAF12 (TATA-box binding protein associated factor 12)
- TAF5 (TATA-box binding protein associated factor 5)
- TERF2IP (TERF2 interacting protein)
- TLE3 (TLE family member 3, transcriptional corepressor)
- TP53I3 (tumor protein p53 inducible protein 3)
- WDHD1 (WD repeat and HMG-box DNA binding protein 1)
- ZGPAT (zinc finger CCCH-type and G-patch domain containing)
- ZMYM4 (zinc finger MYM-type containing 4)
- ZNF316 (zinc finger protein 316)
- ZNF671 (zinc finger protein 671)

Link: https://cellmodelpassports.sanger.ac.uk/passports/SIDM00857
